Gene-disease associations from all sources, text mining included, DisGeNET
Organism: Homo sapiens

BRACHYDACTYLY, TYPE B2 (disorder): NOG, ROR2
BRACHYDACTYLY, TYPE E1: HOXD13, HDAC4, COL2A1, PTHLH, RAD51
BRACHYDACTYLY, TYPE E2: PTHLH
BRACHYDACTYLY-SYNDACTYLY SYNDROME: HOXD13, MBOAT1
BRACHYDACTYLY-SYNDACTYLY-OLIGODACTYLY SYNDROME: HOXD13
BRAIN MALFORMATIONS WITH OR WITHOUT URINARY TRACT DEFECTS: NFIA
BRAIN SMALL VESSEL DISEASE WITH HEMORRHAGE: COL4A1
BRAIN SMALL VESSEL DISEASE WITH OR WITHOUT OCULAR ANOMALIES: COL4A1
BRAIN TUMOR-POLYPOSIS SYNDROME 2 (disorder): APC
BRANCHED-CHAIN KETO ACID DEHYDROGENASE KINASE DEFICIENCY: BCKDK
BRANCHIOOTIC SYNDROME 1: EYA1, SIX1, KCNQ4
BRANCHIOOTIC SYNDROME 3 (disorder): SIX1, SIX2
BRANCHIOOTORENAL SYNDROME WITH CATARACT: EYA1
BRCA1 Syndrome: BRCA2
BREAST AND COLORECTAL CANCER, SUSCEPTIBILITY TO: CHEK2
BREAST CANCER 3: ID4
BREAST CANCER, EARLY-ONSET: BRIP1
BREAST CANCER, FAMILIAL, SUSCEPTIBILITY TO, 1: BRCA1
BREAST CANCER, FAMILIAL, SUSCEPTIBILITY TO, 2: BRCA2
BREAST CANCER, SOMATIC: APOC3, BRCA1, FGFR2, PIK3CA
BREAST CANCER, SUSCEPTIBILITY TO, IN BRCA1 AND BRCA2 CARRIERS: RAD51
BREAST-OVARIAN CANCER, FAMILIAL, SUSCEPTIBILITY TO, 1: BRCA1, BRCA2, NBN
BREAST-OVARIAN CANCER, FAMILIAL, SUSCEPTIBILITY TO, 2: BRCA2, BRCA1
BREAST-OVARIAN CANCER, FAMILIAL, SUSCEPTIBILITY TO, 3: RAD51C
BREAST-OVARIAN CANCER, FAMILIAL, SUSCEPTIBILITY TO, 4: RAD51D
BREASTS AND/OR NIPPLES, APLASIA OR HYPOPLASIA OF, 2: PTPRF
BRITTLE CORNEA SYNDROME 2: PRDM5, HP1BP3
BRONCHIAL ADENOCARCINOMA: NFATC2
BRONCHIECTASIS WITH OR WITHOUT ELEVATED SWEAT CHLORIDE 1: CFTR, SCNN1B, CA12
BRONCHIECTASIS WITH OR WITHOUT ELEVATED SWEAT CHLORIDE 1, MODIFIER OF: CFTR
BRONCHIECTASIS WITH OR WITHOUT ELEVATED SWEAT CHLORIDE 2: SCNN1A, CA12
BRONCHIECTASIS WITH OR WITHOUT ELEVATED SWEAT CHLORIDE 3: SCNN1G, CA12
BROWN-VIALETTO-VAN LAERE SYNDROME 2: SLC52A2, FBXL6
BRUGADA SYNDROME 9: KCND3
BUDD-CHIARI SYNDROME, SUSCEPTIBILITY TO: F5
BUDD-CHIARI SYNDROME, SUSCEPTIBILITY TO, SOMATIC: JAK2
BURULI ULCER, SUSCEPTIBILITY TO: SLC11A1
Bacillus infection: TNF
Back Pain with Radiation: PLAT
Back Pain without Radiation: PLAT
